Organism: Mus musculus
Source: miEAA, miRWalk GO mature

microRNAs (8):
- mmu-miR-324-3p
- mmu-miR-149-5p
- mmu-miR-9-5p
- mmu-miR-362-5p
- mmu-miR-19b-3p
- mmu-miR-425-5p
- mmu-miR-181a-5p
- mmu-miR-7b-5p

microRNA set: GO0007271 synaptic transmission cholinergic
